Myeloid dendritic cell, Soft tissue
Homo sapiens, CellMarker 2.0

Cell Ontology: CL:0000782
Papers: B cells are associated with survival and immunotherapy response in sarcoma. Nature 2020 (PMID 31942077)
Tissue: Soft tissue
Condition: normal

Marker genes (6):
- CLIC2 (CLIC family member 2): experiment (PMID 31942077)
- CD1E (CD1e molecule): experiment (PMID 31942077)
- CLEC10A (C-type lectin domain containing 10A): experiment (PMID 31942077)
- CD1B (CD1b molecule): experiment (PMID 31942077)
- CD1A (CD1a molecule): experiment (PMID 31942077)
- WFDC21P (WAP four-disulfide core domain 21, pseudogene): experiment (PMID 31942077)
